diphosphoinositol polyphosphate metabolic process (GO:0071543)
Mus musculus, miEAA, GO Annotations indirect mature

microRNAs (5):
mmu-miR-301b-3p mmu-miR-19b-3p mmu-miR-340-5p mmu-miR-3065-5p mmu-miR-26a-5p
